TG(14:1(9Z)/18:3(9Z,12Z,15Z)/22:5(4Z,7Z,10Z,13Z,16Z))
Homo sapiens, Harmonizome dataset HMDB Metabolites of Enzymes

Link: http://www.hmdb.ca/metabolites/HMDB48268
Set type: metabolite
Association: protein-metabolite associations by manual literature curation
Measurement: association by literature curation

Genes (34):
PNPLA4 MOGAT2 PNLIP CES1 CPT1A SLC27A1 MGLL APOE MOGAT3 PNPLA3 APOA4 APOB APOA1 DGAT1 P4HB APOA5 MTTP CEL CETP LIPF PNLIPRP1 PNLIPRP2 LIPA LIPC CPT2
LIPE CPT1B APOC3 LPL DGAT2 LIPG MOGAT1 CD36 PLB1
